ZIM2 (zinc finger imprinted 2)
Homo sapiens, ChEA3 tissue library, adipose

Content: genes co-expressed with the factor in samples of this tissue

Co-expressed genes (300):
RP3-369A17.6 WFDC9 SPEM1 CTD-2026G22.1 C6orf118 RP11-169K16.8 PYDC1 RNF183 MAEL RP5-874C20.8 MPO KRT17P5 EPX TCN1 AC002985.3 MROH2B NT5C3AP1 RP11-1365D11.1 LYLDT1 RBM11 RASAL1 CPSF4L YWHABP2 CATSPER3 GABRD
NLRP6 RPL28 VWA2 GAL3ST1 TRPC3 GYPA CANX GFRA3 DHX40P1 FCN3 VASP PMF1-BGLAP C8G AQP7P3 ARPC4-TTLL3 APOBEC3H PTPN5 PRRG2 RPS16 RBAK-RBAKDN YBX3 RIBC1 ART5 CHURC1-FNTB TBATA
TSKS ABLIM2 CEACAM5 EIF1 ALDH3A1 AC008074.1 AIRE INMT-MINDY4 CXCL13 SH2D2A CFAP65 SDCBP TMIGD3 SMIM5 CFAP61 SLC8A3 MTMR14 CCNP TNNT3 LY75-CD302 SH2D4B HSF2BP KIF17 ADAMDEC1 AC002310.11
LOC102724594 SPMIP6 CCDC62 RHOA BATF CD177 APOC3 GMDS ZNF833P RSPO2 IGLV8-61 RAP1A ZHX1-C8orf76 LIPT2 EBF4 GOLGA8K AC074141.1 PSME1 DLGAP3 PKIG SKOR1 ZBTB49 HAUS8 PLEKHA4 TERF2
CRACDL MAP7D1 TLE6 LRRC56 P2RY2 LYPD3 S100A6 SYS1-DBNDD2 TTLL10 ABC12-47964100C23.1 WNK3 ELL3 STX4 MAT2B MTCL3 LENG1 ZSWIM5 NAE1 RHOC TRAIP TESC THRAP3 AK7 NRAP BST2
NSMCE1 SWSAP1 RP11-578F21.6 LAMC3 PRPH S100A2 TMEM40 PCGF2 IL34 CFAP57 AGMO CCDC47 RPGR ZNF852 AURKC KHK BMX ZNF622 MIER1 TDRD1 ETV7 CATSPER2P1 MYH9 DNAAF11 ZMAT2
RP11-793H13.10 ATP6V0C AKAP8 PIWIL4 PARD6A TMEM59 LRRC23 IL12RB2 FXYD6-FXYD2 SNRPD2 SHLD1 PCSK4 ADGRF2P CFAP20DC TYROBP OVGP1 JPH1 CCDC163 RALBP1 OIP5 TRAF3IP2 KIF5A CASC3 ZNF143 SHF
ALKAL2 CTD-2583A14.10 CHD4 SPAG7 COP1 CDKN3 ZNF530 GTF3C6 RP11-343C2.11 SLC4A1AP LAMTOR2 GEM MDH1B TOR1AIP1 CACNA2D2 SAFB DGKG ZNF222 TMEM39B TMEM176B FIP1L1 ASB9 ZFP91-CNTF MST1R SPRY2
SAAL1 SCNN1G MTM1 FMNL3 SPEF1 RP11-468E2.4 CCDC15 AC068533.7 VIL1 PRCC TAC1 CD244 FUBP3 SAXO4 ZDHHC1 ZNF846 ZNF34 CNNM3 SLC37A1 TDRKH ZFP69 ABI3 MAGOH ZNF823 ZMYND15
SLC6A2 DRP2 KRABD1 MPP2 ZNF670 ADGRB3 ZFP37 GGT5 DYNC1I1 SPTA1 CD1D CD81 PARN RNF122 LMTK1 WSCD1 ANP32B PHOSPHO2 SGF29 RAD23A TMEM219 TSPAN1 CCDC120 ILKAP NCAPH2
KRT77 ZNF221 C11orf52 NYAP1 DDRGK1 ADM TOP1MT PSMC3IP RP11-762I7.5 MORN1 SSRP1 GS1-124K5.2 SF3B2 GORASP2 USP39 CCDC9 VRK1 ANGPTL5 GRIK5 SPINK5 PES1 ZNF223 MIR1199 LIN9 ZNF30
SHROOM2 ZNF576 PPP1R36 USP11 DBNL PSORS1C1 NRG2 MYRIP ABCB7 MTA3 IFT54 MACROH2A1 WBP2 SERPINF2 ZNF764 ARHGEF19 LMNTD2 AQP7P2 BEND5 UPF2 NT5M SPI1 RBM19 PTPRA KIF19
